mitochondrial matrix
Aspergillus nidulans FGSC A4, Gene Ontology annotations

The gel-like material, with considerable fine structure, that lies in the matrix space, or lumen, of a mitochondrion. It contains the enzymes of the tricarboxylic acid cycle and, in some organisms, the enzymes concerned with fatty acid oxidation.

Identifier: GO:0005759
Synonyms: mitochondrial lumen
Parent terms: is a intracellular organelle lumen; part of mitochondrion
Child terms with annotated genes: PAM complex, Tim23 associated import motor (5); gamma DNA polymerase complex (1); mitochondrial ribosome (52); mitochondrial processing peptidase complex (2); mitochondrial nucleoid (11)
Aspect: cellular component
Evidence codes: IBA biological aspect of ancestor; IEA electronic annotation; ISS sequence or structural similarity; NAS non-traceable author statement

Genes annotated directly (6):
- lysF (homoaconitase LysF): is active in, IEA
- cym1 (pitrilysin family metalloprotease cym1): is active in, IBA | located in, IEA; ISS
- hsp60 (chaperone ATPase hsp60): is active in, IBA; IEA
- mcsA (citrate (Si)-synthase mcsA): is active in, IBA | located in, NAS PMID:10712680; IEA
- cox15 (cytochrome c oxidase assembly protein cox15): is active in, IEA
- argEF (bifunctional acetylglutamate kinase/N-acetyl-gamma-glutamyl-phosphate reductase): is active in, IBA; IEA | located in, IEA

Genes annotated directly: is active in, IBA | located in, IEA (13):
ANIA_06488 citA ornA ANIA_00259 ANIA_08837 mclA ANIA_03034 ANIA_04655 pim1 trm5 prnC MZM1 ANIA_04304

Genes annotated directly: located in, IEA (32):
ANIA_01104 ANIA_10717 ANIA_04164 grpE ANIA_10278 argB ANIA_01237 ANIA_00936 ANIA_09461 fgaCat ANIA_02526 ANIA_00785 ANIA_02762 acoA ANIA_01726 ANIA_01084 ANIA_01743 ANIA_06207 ANIA_05999 ANIA_06699 ANIA_03840 isa1 ANIA_04690 AN10778 sod2
ANIA_06253 kgd1 ANIA_10800 ANIA_10924 guf1 ANIA_00824 ANIA_00447

Genes annotated directly: is active in, IBA (14):
ANIA_00349, ANIA_01150, ANIA_02432, ANIA_04010, ANIA_05162, ANIA_06022, ANIA_06707, ANIA_09278, ANIA_10012, ANIA_10527, ANIA_10973, arg2, hsp78, mrh4

Genes annotated directly: located in, IEA; ISS (6):
- AN2103
- AN6010
- bioDA (adenosylmethionine-8-amino-7-oxononanoate aminotransferase)
- ccp1
- cpa-1
- hemA (5-aminolevulinic acid synthase HemA)

Further genes annotated to more specific terms (63):
- ANIA_00040 (DNA-directed DNA polymerase gamma MIP1)
- ANIA_00116 (mitochondrial 54S ribosomal protein uL11m)
- ANIA_00123 (mitochondrial 54S ribosomal protein uL23m)
- ANIA_00142 (mitochondrial 37S ribosomal protein MRPS5)
- ANIA_00470 (mitochondrial 37S ribosomal protein uS7m)
- ANIA_00476 (mitochondrial 54S ribosomal protein mL41)
- ANIA_00747 (mitochondrial processing peptidase)
- ANIA_01095 (mitochondrial 54S ribosomal protein YmL10/YmL18)
- ANIA_01348 (mitochondrial 54S ribosomal protein YmL8)
- ANIA_01393 (bL32 family ribosomal protein)
- ANIA_01636 (mitochondrial 54S ribosomal protein mL59)
- ANIA_01770 (mitochondrial 54S ribosomal protein YmL16)
- ANIA_01954 (mitochondrial 37S ribosomal protein RSM24)
- ANIA_01970 (mitochondrial 54S ribosomal protein YmL24/YmL14)
- ANIA_02057 (mitochondrial nucleoid protein MNP1)
- ANIA_02268 (mitochondrial 54S ribosomal protein uL5m)
- ANIA_02906 (mitochondrial 54S ribosomal protein mL49)
- ANIA_02949 (mitochondrial 54S ribosomal protein YmL37)
- ANIA_03173 (mitochondrial 37S ribosomal protein MRPS28)
- ANIA_03458 (mitochondrial 54S ribosomal protein mL58)
- ANIA_03595 (mitochondrial 54S ribosomal protein bL31m)
- ANIA_03635 (mitochondrial 54S ribosomal protein uL10m)
- ANIA_03649 (mitochondrial 54S ribosomal protein RML2)
- ANIA_03744 (mitochondrial 37S ribosomal protein mS29)
- ANIA_04251 (mitochondrial 37S ribosomal protein MRP4)
- ANIA_04308 (mitochondrial 54S ribosomal protein YmL9)
- ANIA_04430 (acetolactate synthase regulatory subunit)
- ANIA_04468 (mitochondrial 37S ribosomal protein uS13m)
- ANIA_04611 (mitochondrial 37S ribosomal protein uS14m)
- ANIA_04613 (tRNA methyltransferase RSM22)
- ANIA_04730 (mitochondrial 37S ribosomal protein uS12m)
- ANIA_05164 (mitochondrial 37S ribosomal protein uS4m)
- ANIA_05203 (mitochondrial 37S ribosomal protein uS8m)
- ANIA_05978 (mitochondrial 37S ribosomal protein bS1m)
- ANIA_06039 (mitochondrial 37S ribosomal protein bS21m)
- ANIA_06054 (putative mitochondrial genome maintenance protein Mgm101)
- ANIA_06146 (mitochondrial 54S ribosomal protein YmL38/YmL34)
- ANIA_06297 (cytochrome c oxidase assembly protein)
- ANIA_06302 (mitochondrial 54S ribosomal protein YmL47)
- ANIA_06376 (uncharacterized protein)
- ANIA_06564 (mitochondrial 37S ribosomal protein MRPS9)
- ANIA_06843 (mitochondrial 54S ribosomal protein YmL6)
- ANIA_06904 (mitochondrial 54S ribosomal protein MRPL51)
- ANIA_07449 (mitochondrial 37S ribosomal protein RSM18)
- ANIA_07699 (mitochondrial 37S ribosomal protein mS45)
- ANIA_07701 (mitochondrial 37S ribosomal protein MRPS16)
- ANIA_07742 (single-stranded DNA-binding protein)
- ANIA_08225 (mitochondrial 54S ribosomal protein MRPL1)
- ANIA_08256 (mitochondrial 54S ribosomal protein YmL2)
- ANIA_08274 (putative mitochondrial DNA replication protein (Yhm2))
- ANIA_08794 (mitochondrial 54S ribosomal protein mL57)
- ANIA_09403 (pyruvate dehydrogenase (acetyl-transferring) subunit E1 beta)
- ANIA_09469 (mitochondrial 54S ribosomal protein YmL23)
- ANIA_10091 (mitochondrial 37S ribosomal protein mS37)
- ANIA_10161 (mitochondrial 37S ribosomal protein bS6m)
- ANIA_10922 (mitochondrial 54S ribosomal protein mL46)
- ANIA_11230 (mitochondrial 54S ribosomal protein bL34m)
- mrpl4 (mitochondrial 54S ribosomal protein uL29m)
- pam16
- pam17
- pam18 (protein pam18)
- rsm25 (mitochondrial 37S ribosomal protein RSM25)
- tim44 (protein translocase subunit TIM44)
